Organism: Caenorhabditis elegans
Source: WormEnrichr library Phenotypes WormBase 2018
Set type: genes associated with a phenotype

Genes (111):
- unc-5 (Netrin receptor unc-5)
- epg-8 (MRG domain-containing protein)
- hse-5 (D-glucuronyl C5-epimerase)
- unc-13 (Phorbol ester/diacylglycerol-binding protein unc-13;Protein kinase C)
- dhs-9 (Dehydrogenase/reductase SDR family member 1)
- sur-2 (Mediator of RNA polymerase II transcription subunit 23)
- cepr-104.1 (CEntrosomal Protein Related)
- eif-3.H (Eukaryotic translation initiation factor 3 subunit H)
- unc-73 (CRAL-TRIO domain-containing protein;DH domain-containing protein;Rho guanine nucleotide exchange factor 26;Triple functional domain protein)
- let-355 (RNA helicase)
- lbp-5 (Fatty acid-binding protein homolog 5)
- K08C9.7 (pseudo)
- F47B3.6 (Protein-tyrosine phosphatase)
- Y57G11C.21 (pseudo)
- T28A8.3 (SPK domain-containing protein)
- unc-6 (Netrin unc-6)
- ced-1 (Cell death abnormality protein 1)
- K12H6.2 (Ig-like domain-containing protein)
- F26E4.5 (Tyrosine-protein kinase)
- B0041.8 (Plus3 domain-containing protein)
- asd-2 (K Homology domain-containing protein;RNA-binding protein asd-2)
- hum-5 (Unconventional myosin-Id)
- cpn-1 (Calponin-homology (CH) domain-containing protein)
- T08B2.12 (MS Related Protein)
- capg-1 (Condensin complex subunit capg-1)
- pde-6 (Phosphodiesterase;putative 3',5'-cyclic phosphodiesterase pde-6)
- F44E2.4 (LDL receptor domain-containing protein)
- C48E7.7 (MS Related Protein)
- cup-2 (Derlin-1)
- rpom-1 (DNA-directed RNA polymerase)
- strd-1 (STE20-related kinase adapter protein strd-1)
- unc-40 (Netrin receptor unc-40)
- trpp-8 (Trafficking protein particle complex subunit 8)
- syx-16 (t-SNARE coiled-coil homology domain-containing protein)
- zfr-1 (DZF domain-containing protein)
- pqn-20 (Prion-like-(Q/N-rich)-domain-bearing protein)
- F54D8.6 (C2H2-type domain-containing protein)
- W03D8.8 (BAAT/acyl-CoA thioester hydrolase protein)
- pst-1 (Adenosine 3'-phospho 5'-phosphosulfate transporter 1)
- unc-50 (Protein unc-50)
- nas-5 (Zinc metalloproteinase nas-5)
- cnd-1 (Neurogenic differentiation factor 1)
- ham-3 (SWI/SNF chromatin-remodeling accessory subunit 1)
- C09D4.1 (putative MFS-type transporter C09D4.1)
- unc-70 (Spectrin beta chain)
- dex-1 (Dendrite extension defective protein 1)
- mdt-18 (Mediator of RNA polymerase II transcription subunit 18)
- W03A5.1 (Protein kinase domain-containing protein)
- C38C10.3 (uncharacterized protein)
- Y34D9A.3 (MIF4G domain-containing protein;THO complex subunit 2;TPR_REGION domain-containing protein;uncharacterized protein)
- chtb-1 (Chitin binding domain (ChtBD2) containing chtb-1)
- rnp-6 (Poly(U)-binding-splicing factor rnp-6)
- ceh-99 (Homeobox domain-containing protein)
- dsbn-1 (Dysbindin protein homolog)
- nmy-2 (Myosin-11)
- set-25 (Histone-lysine N-methyltransferase set-25)
- rpl-17 (Large ribosomal subunit protein uL22)
- pry-1 (Axin-like protein pry-1)
- hmg-3 (FACT complex subunit ssrp1-B)
- F47G4.14 (uncharacterized protein)
- Y55D5A.1 (Mediator complex subunit 8)
- Y105E8B.9 (Beta-glucuronidase)
- lin-39 (Homeobox protein lin-39)
- slc-25A42 (Mitochondrial coenzyme A transporter SLC25A42)
- tbx-9 (T-box transcription factor tbx-9)
- H28G03.5 (pseudo)
- mdt-21 (Mediator of RNA polymerase II transcription subunit 21)
- delm-2 (DEgenerin Linked to Mechanosensation)
- unc-116 (Kinesin heavy chain)
- lem-3 (Ankyrin repeat and LEM domain-containing protein 1 homolog)
- F26B1.8 (MS Related Protein)
- grl-22 (Ground-like domain-containing protein)
- T15D6.9 (Nucleotid_trans domain-containing protein)
- unc-71 (Disintegrin and metalloproteinase domain-containing protein unc-71)
- ceh-13 (Homeobox protein ceh-13)
- klu-2 (C2H2-type domain-containing protein)
- unc-95 (LIM domain-containing protein unc-95)
- F47B3.1 (Protein-tyrosine phosphatase)
- Y106G6H.8 (Transmembrane protein 256 homolog)
- tkr-1 (putative G-protein coupled receptor tkr-1)
- ckr-1 (G-protein coupled receptors family 1 profile domain-containing protein)
- T24D1.3 (RING-type domain-containing protein)
- F54H12.2 (uncharacterized protein)
- Y106G6A.4 (BAR domain-containing protein)
- cua-1 (P-type Cu(+) transporter)
- Y56A3A.2 (Membrane-bound transcription factor site-2 protease)
- Y48G1C.8 (DUF7747 domain-containing protein)
- wwp-1 (E3 ubiquitin-protein ligase wwp-1)
- ZC581.9 (Protein kinase domain-containing protein)
- C08E8.7 (pseudo)
- lcmt-1 (Leucine carboxyl methyltransferase 1)
- Y105E8B.10 (pseudo)
- unc-101 (AP-1 complex subunit mu-1-I;MHD domain-containing protein)
- eak-6 (Tyrosine-protein phosphatase non-receptor type eak-6)
- F58A4.12 (pseudo)
- B0041.5 (Solute carrier family 35 member F5)
- smd-1 (S-adenosylmethionine decarboxylase beta chain)
- fbxb-93 (F-box domain-containing protein)
- dpy-27 (Chromosome condensation protein dpy-27)
- F34H10.1 (putative ribosomal protein F34H10.1)
- lpd-3 (Bridge-like lipid transfer protein family member 1 C-terminal domain-containing protein)
- T04C9.2 (uncharacterized protein)
- let-526 (ARID domain-containing protein)
- lin-59 (putative histone-lysine N-methyltransferase lin-59)
- D2007.2 (MSP domain-containing protein;Major sperm protein)
- ZK973.8 (BTB domain-containing protein)
- Y37H9A.1 (Copper transport protein 86)
- ZC262.7 (Kinesin motor domain-containing protein)
- golg-4 (GRIP domain-containing protein)
- C17F3.1 (Lipoprotein)
- hst-2 (Heparan sulfate 2-O-sulfotransferase hst-2)

Set: cord commissures fail to reach target WBPhenotype:0000541
